# tRNA (uridine) methyltransferase activity

Organism: Schizosaccharomyces pombe
Source: Gene Ontology annotations
Aspect: molecular function
Evidence codes: IBA biological aspect of ancestor

Catalysis of the transfer of a methyl group from a donor to a uracil residue in a tRNA molecule.

Genes annotated directly (1):
- trm44 (tRNA (uracil-O(2)-)-methyltransferase): enables, IBA

Further genes annotated to more specific terms (2):
trm2, trm9

Identifier: GO:0016300
Synonyms: tRNA (uracil) methyltransferase activity
Parent terms: is a tRNA methyltransferase activity
Child terms with annotated genes: tRNA (uracil(54)-C5)-methyltransferase activity, S-adenosyl methionine-dependent (1); tRNA (5-carboxymethyluridine(34)-5-O)-methyltransferase activity (1); tRNA(Ser) (uridine(44)-2'-O-ribose)-methyltransferase activity (1)
